Organism: Homo sapiens
Source: miEAA, miRTarBase mature

microRNAs (1):
- hsa-miR-335-5p

microRNA set: HTN3
